WDR5B
Homo sapiens, miEAA, miRTarBase mature

microRNAs (39):
- hsa-miR-764
- hsa-miR-455-3p
- hsa-miR-6511a-5p
- hsa-miR-550b-2-5p
- hsa-miR-16-5p
- hsa-miR-3934-5p
- hsa-miR-650
- hsa-miR-616-5p
- hsa-miR-4469
- hsa-miR-4252
- hsa-miR-2467-3p
- hsa-miR-6499-3p
- hsa-miR-6086
- hsa-miR-3612
- hsa-miR-1827
- hsa-miR-383-5p
- hsa-miR-4755-3p
- hsa-miR-378a-5p
- hsa-miR-371a-5p
- hsa-miR-3663-5p
- hsa-miR-6848-3p
- hsa-miR-6516-5p
- hsa-miR-372-5p
- hsa-miR-373-5p
- hsa-miR-125a-3p
- hsa-miR-6807-5p
- hsa-miR-4257
- hsa-miR-6790-3p
- hsa-miR-1247-3p
- hsa-miR-1910-3p
- hsa-miR-6778-3p
- hsa-miR-4435
- hsa-miR-6131
- hsa-miR-1227-3p
- hsa-miR-377-5p
- hsa-miR-6821-3p
- hsa-miR-6843-3p
- hsa-miR-4772-5p
- hsa-miR-371b-5p
